Structure: stigmatophore
Species: Drosophila melanogaster
Database: Alliance of Genome Resources curated wild-type expression
Description: External protrusion of the integument at the posterior terminal of the larva that houses the posterior spiracles. When the larva is buried in the semi-liquid medium where it feeds, the stigmatophore periscopes out of the medium, allowing the larva to continue breathing.
Identifier: FBbt:00000425
Parent terms: is a integumentary specialization; part of abdominal segment 8
Child terms with annotated genes: embryonic/larval posterior spiracle (282)

Genes expressed here (2):
- Cad86C (Cadherin 86C): (embryonic stage 15, RNA in situ) PMID:17113384; (embryonic stage 14, RNA in situ) PMID:17113384
- salm (spalt major): (embryonic stage 15, in situ reporter) PMID:25305143; (embryonic stage 14, in situ reporter) PMID:25305143; 5 more

Further genes annotated to more specific terms (281):
CG17271, CG42709, l(2)A1-2-12, mas, Cpr51A, CG2150, Osi15, RhoGEF64C, CG32137, dyl, CG9689, sug, Cht2, bab1, Fas2, LamC, CG1441, TTLL15, Fatp1, Vajk4, CG8303, edl, Oct-TyrR, Ddc, UK114,
sgg, CG33111, CG12075, Mad, Cad88C, stich1, Hr3, Spec2, CG31523, MESR3, Egfr, CG14598, Poxn, kcc, CG3777, ich, Dif, lolal, Xrp1, CG7567, dpp, CG6051, ems, Abd-B, puml,
CG32170, CG34232, Mmp1, Fatp2, dmt, Fatp3, RhoGAP19D, dsx-c73A, RnrL, CG11905, CG42331, Osi12, larp, aus, Cpr49Ae, CG6055, L, CG17124, toe, rhi, rho, CG13631, Inx2, vri, mld,
qsm, Agps, fj, CG4036, Aldh-III, RpL3, dsx, Pkn, Atet, CG5002, CG10348, CG9747, spz5, CG31036, CG32687, CG15269, ct, CG4702, Pgant5, Ser, e, nrv2, fus, Hexo1, Nrt,
ken, Lmpt, Cadps, CG7432, tal-1A, CG8026, CG31145, Src42A, CG43980, CG17600, EndoU, boly, tgo, Cpr62Bc, Np, NK7.1, CG6928, emb, Pka-C1, CG12206, Cad74A, elB, CG16786, Eh, CG2157,
Tsp42Ee, CG31344, Sur, CG7080, CG14569, Jupiter, Cpr65Av, CG7724, CG16820, klu, CG31321, Alp9, CG9171, Cda4, nrv1, CG30427, CG12746, CG11380, bmm, CG3630, smash, Gld, pot, CG9876, obst-A,
MFS9, CG34375, CG13004, Elovl7, Hr39, mey, CG10126, hoka, CG9372, nyo, Rpt2, Mp, CG17646, Dus2, blot, fng, CG13506, CG8001, E5, schlank, Btk, CG17919, ITP, CG11409, Toll-7,
CG14866, ro, CG16798, CG14960, grn, Kal1, ftz-f1, CG11275, Pgant3, BicD, tal-AA, salr, CG6847, cysu, Agpat3, Ctns, CG7675, CG10657, CG11370, CG3328, CG12268, tal-2A, per, hebe, CG13983,
CG14636, pip, Cad96Cb, Kr, Ama, Psa, vir-1, kmr, daw, sano, Cpr56F, Spn100A, CG4678, Mur18B, Muc18B, arm, Map205, CG17786, kraken, CG14356, CG42268, mtg, Wdr62, CG5618, tkv,
Msp300, CG13640, CG41520, 18w, tal-3A, Cpr97Eb, Cerk, Nrg, rgr, Ect3, bbg, CG9717, ChLD3, Est17, trh, boi, CG13049, Spn88Ea, ImpL2, Lip1, eyg, Egm, toto, aos, grh,
Fur1, CG32302, qtc, Picot, dpy, CG8654, Osi9, TwdlT, Cyp49a1, Ldh, CG3376, CG8172, CG8568, GlcAT-P, dsb, CG13705, CG9691, Pgant35A, rols, sls, LManVI, Mkp3, CG4666, slbo, for,
RnrS, CG13893, Sarm, Pgant1, CG17572, esg
